# perinatal

Organism: Homo sapiens
Source: Harmonizome dataset GeneRIF Biological Term Annotations
Set type: biological term
Association: gene-biological term associations from literature-supported statements describing functions of genes
Measurement: association by literature curation

Genes (64):
- AARS1 (alanyl-tRNA synthetase 1)
- ACE (angiotensin I converting enzyme)
- ADAM10 (ADAM metallopeptidase domain 10)
- ADAM15 (ADAM metallopeptidase domain 15)
- ADORA3 (adenosine A3 receptor)
- AGA (aspartylglucosaminidase)
- ALB (albumin)
- ALPL (alkaline phosphatase, biomineralization associated)
- APOE (apolipoprotein E)
- AQP2 (aquaporin 2)
- CCR5 (C-C motif chemokine receptor 5)
- CSPP1 (centrosome and spindle pole associated protein 1)
- CXCL12 (C-X-C motif chemokine ligand 12)
- CXCL8 (C-X-C motif chemokine ligand 8)
- DIO3 (iodothyronine deiodinase 3)
- EGF (epidermal growth factor)
- ENO2 (enolase 2)
- EPO (erythropoietin)
- ESR1 (estrogen receptor 1)
- F5 (coagulation factor V)
- FCN2 (ficolin 2)
- GSTM1 (glutathione S-transferase mu 1)
- GSTT1 (glutathione S-transferase theta 1)
- HGF (hepatocyte growth factor)
- IGF1 (insulin like growth factor 1)
- IL18 (interleukin 18)
- IL2 (interleukin 2)
- IL6 (interleukin 6)
- ITLN1 (intelectin 1)
- KITLG (KIT ligand)
- KRT1 (keratin 1)
- LCN2 (lipocalin 2)
- LEP (leptin)
- MBL2 (mannose binding lectin 2)
- MET (MET proto-oncogene, receptor tyrosine kinase)
- MIR221 (microRNA 221)
- MIR222 (microRNA 222)
- MIR584 (microRNA 584)
- MMP9 (matrix metallopeptidase 9)
- MYCN (MYCN proto-oncogene, bHLH transcription factor)
- NDN (necdin, MAGE family member)
- NFIA (nuclear factor I A)
- NKX2-5 (NK2 homeobox 5)
- NOS3 (nitric oxide synthase 3)
- NPPB (natriuretic peptide B)
- NRDC (nardilysin convertase)
- OPA1 (OPA1 mitochondrial dynamin like GTPase)
- PKHD1 (PKHD1 ciliary IPT domain containing fibrocystin/polyductin)
- PRNP (prion protein (Kanno blood group))
- PTPN22 (protein tyrosine phosphatase non-receptor type 22)
- RAI1 (retinoic acid induced 1)
- S100B (S100 calcium binding protein B)
- SCD (stearoyl-CoA desaturase)
- SCN5A (sodium voltage-gated channel alpha subunit 5)
- SLC1A2 (solute carrier family 1 member 2)
- SLC6A4 (solute carrier family 6 member 4)
- SPINK5 (serine peptidase inhibitor Kazal type 5)
- TAPT1 (transmembrane anterior posterior transformation 1)
- TGFB1 (transforming growth factor beta 1)
- TIMP1 (TIMP metallopeptidase inhibitor 1)
- TNF (tumor necrosis factor)
- TRPV4 (transient receptor potential cation channel subfamily V member 4)
- VEGFA (vascular endothelial growth factor A)
- VEGFC (vascular endothelial growth factor C)
